GO term: tyrosyl-tRNA aminoacylation
Species: Xenopus laevis
Database: Gene Ontology annotations
Description: The process of coupling tyrosine to tyrosyl-tRNA, catalyzed by tyrosyl-tRNA synthetase. The tyrosyl-tRNA synthetase is a class-I synthetase. The activated amino acid is transferred to the 2'-OH group of a tyrosine-accetping tRNA. The 2'-O-aminoacyl-tRNA will ultimately migrate to the 3' position via transesterification.
Identifier: GO:0006437
Parent terms: is a tRNA aminoacylation for protein translation
Aspect: biological process
Evidence codes: IEA electronic annotation

Genes annotated directly (2):
- yars1.L (tyrosyl-tRNA synthetase 1 L homeolog): acts upstream of or within, IEA
- yars1.S (tyrosyl-tRNA synthetase 1 S homeolog): acts upstream of or within, IEA
